# SRPK1

Organism: Homo sapiens
Source: Harmonizome dataset KEA Substrates of Kinases
Set type: kinase
Association: substrate-kinase associations from low-throughput or high-throughput phosphoproteomics data
Measurement: association by data aggregation

SRSF protein kinase 1. This gene encodes a serine/arginine protein kinase specific for the SR (serine/arginine-rich domain) family of splicing factors. The protein localizes to the nucleus and the cytoplasm. It is thought to play a role in regulation of both constitutive and alternative splicing by regulating intracellular localization of splicing factors. Alternative splicing of this gene results in multiple transcript variants. Additional alternatively spliced transcript variants have been described for this gene, but their full length nature have not been determined.[provided by RefSeq, Jul 2010] (NCBI Entrez Gene Database, 6732)

Genes (7):
CSNK2B DHX9 RBM4 RBM8A SRPK1 SRSF1 TOP2A

Link: http://www.ncbi.nlm.nih.gov/gene/6732
